GO term: regulation of toll-like receptor signaling pathway
Species: Homo sapiens
Database: Gene Ontology annotations
Description: Any process that modulates the frequency, rate, or extent of toll-like receptor signaling pathway.
Identifier: GO:0034121
Synonyms: regulation of TLR signaling pathway; regulation of toll-like receptor signalling pathway
Parent terms: is a regulation of pattern recognition receptor signaling pathway
Regulates: regulates toll-like receptor signaling pathway
Child terms with annotated genes: negative regulation of toll-like receptor signaling pathway (24); positive regulation of toll-like receptor signaling pathway (4); regulation of MyD88-dependent toll-like receptor signaling pathway (9); regulation of MyD88-independent toll-like receptor signaling pathway (2)
Aspect: biological process
Evidence codes: IDA direct assay; IEA electronic annotation; IGI genetic interaction; NAS non-traceable author statement; TAS traceable author statement

Genes annotated directly (12):
- IKBKB (inhibitor of nuclear factor kappa B kinase subunit beta): involved in, TAS
- S100A8 (S100 calcium binding protein A8): involved in, NAS PMID:22489132; NAS PMID:25597447
- CD36 (CD36 molecule (CD36 blood group)): involved in, IGI with APP (has input TLR4; has input TLR6) PMID:20037584
- S100A9 (S100 calcium binding protein A9): involved in, NAS PMID:23123827; NAS PMID:25597447
- GFI1 (growth factor independent 1 transcriptional repressor): involved in, IDA PMID:20547752
- BIRC2 (baculoviral IAP repeat containing 2): involved in, TAS PMID:20888210; IEA
- SIRAL1 (SIR2 antiphage like 1): involved in, IDA PMID:40705877
- MFHAS1 (multifunctional ROCO family signaling regulator 1): involved in, IEA
- MIR146A (microRNA 146a): involved in, IDA PMID:16885212
- BIRC3 (baculoviral IAP repeat containing 3): involved in, TAS PMID:20888210; IEA
- APP (amyloid beta precursor protein): involved in, IGI with CD36 (has input TLR4; has input TLR6) PMID:20037584
- TASL (TLR adaptor interacting with endolysosomal SLC15A4): involved in, IEA

Complexes and other annotated entities (5):
- S100A8 complex: involved in, NAS PMID:22489132
- hsa-miR-146b-5p: involved in, IDA PMID:16885212
- Calprotectin heterodimer: involved in, NAS PMID:25597447
- Calprotectin heterotetramer: involved in, NAS PMID:25597447
- S100A9 complex: involved in, NAS PMID:23123827

Further genes annotated to more specific terms (30):
- ARRB2 (arrestin beta 2)
- CACTIN (cactin, spliceosome C complex subunit)
- CCDC134 (coiled-coil domain containing 134)
- CD300A (CD300a molecule)
- CD300LF (CD300 molecule like family member f)
- GDI1 (GDP dissociation inhibitor 1)
- GPR108 (G protein-coupled receptor 108)
- GPS2 (G protein pathway suppressor 2)
- HSP90B1 (heat shock protein 90 beta family member 1)
- IRAK3 (interleukin 1 receptor associated kinase 3)
- IRF1 (interferon regulatory factor 1)
- IRF7 (interferon regulatory factor 7)
- LGR4 (leucine rich repeat containing G protein-coupled receptor 4)
- LRCH4 (leucine rich repeats and calponin homology domain containing 4)
- LRRC14 (leucine rich repeat containing 14)
- MIR17 (microRNA 17)
- MIR19A (microRNA 19a)
- NFKBIL1 (NFKB inhibitor like 1)
- NLRP2B (NLR family pyrin domain containing 2B)
- OTUD4 (OTU deubiquitinase 4)
- PDPK1 (3-phosphoinositide dependent protein kinase 1)
- RNF115 (ring finger protein 115)
- SARM1 (sterile alpha and TIR motif containing 1)
- SMAD6 (SMAD family member 6)
- SMPDL3B (sphingomyelin phosphodiesterase acid like 3B)
- SMURF1 (SMAD specific E3 ubiquitin protein ligase 1)
- SMURF2 (SMAD specific E3 ubiquitin protein ligase 2)
- TGFB1 (transforming growth factor beta 1)
- TYRO3 (TYRO3 protein tyrosine kinase)
- YWHAE (tyrosine 3-monooxygenase/tryptophan 5-monooxygenase activation protein epsilon)
